Gene set: FCGR3A-mediated IL10 Synthesis R-HSA-9664323
Species: Homo sapiens
Database: Enrichr library Reactome 2022
Set type: genes taking part in a curated pathway
Resource: https://reactome.org/download-data

Genes (38):
PRKAR1B, FCGR1A, CREB1, ADCY9, PLCG2, HCK, PRKX, PRKAR1A, ITPR3, LYN, LOC124905743, ADCY4, ADCY5, ADCY1, ADCY6, ADCY8, ADCY7, ITPR2, FYN, ADCY2, IL10, PRKAR2B, FGR, SYK, PRKCA,
FCGR2A, CALM1, ITPR1, IGLL5, AHCYL1, YES1, CD247, PRKACB, TARP, PLCG1, PRKACG, PRKAR2A, SRC
